succinate dehydrogenase activity
Candidozyma auris, Gene Ontology annotations

Catalysis of the reaction: succinate + acceptor = fumarate + reduced acceptor.

Identifier: GO:0000104
Synonyms: fumarate dehydrogenase activity; fumarate reductase activity; succinate oxidoreductase activity; succinic acid dehydrogenase activity; succinodehydrogenase activity; succinyl dehydrogenase activity
Parent terms: is a oxidoreductase activity, acting on the CH-CH group of donors
Aspect: molecular function
Evidence codes: IEA electronic annotation

Genes annotated directly (3):
- CJI97_000155: enables, IEA
- CJI97_000487: enables, IEA
- CJI97_000892: enables, IEA
